# hypertensive retinopathy

Organism: Homo sapiens
Source: Rat Genome Database disease ontology annotations
Evidence codes: IEP expression pattern; ISO sequence orthology

Degenerative changes to the RETINA due to HYPERTENSION.

Genes annotated directly (2):
- CRP (C-reactive protein): IEP PMID:21091359
- SOX17 (SRY-box transcription factor 17): treatment, ISO PMID:36200131

Identifier: DOID:11561
Synonyms: Hypertensive Retinopathies
Parent terms: is a hypertension; is a retinal disease
